Curated Gene Ontology annotations of one organism
Evidence codes: EXP inferred from experiment; IDA direct assay

blood vessel diameter maintenance (biological process, GO:0097746)
- B3EWY3 (Natriuretic peptide Coa_NP1): involved in, IDA PMID:22617223
- B3EWY2 (Natriuretic peptide Coa_NP2): involved in, IDA PMID:22617223

regulation of blood pressure (biological process, GO:0008217)
- B3EWY3: involved in, IDA PMID:22617223
- B3EWY2: involved in, IDA PMID:22617223

extracellular region (cellular component, GO:0005576)
- P0DUP2 (Basic phospholipase A2 CoaTx-II): located in, EXP PMID:27530662
- Q7ZTA7 (Acidic phospholipase A2 CoaPLA2): located in, EXP PMID:12623078

Organism: Crotalus lutosus abyssus
